# spermatogenic failure 71

Organism: Homo sapiens
Source: Rat Genome Database disease ontology annotations
Evidence codes: IAGP association of genotype and phenotype

A spermatogenic failure characterized by nonobstructive azoospermia that has material basis in homozygous mutation in the ZSWIM7 gene on chromosome 17p12.

Genes annotated directly (1):
- ZSWIM7 (zinc finger SWIM-type containing 7): IAGP from ClinVar; IAGP from OMIM; IAGP from ClinVar PMID:25741868

Identifier: DOID:0070570
Synonyms: SPGF71
Parent terms: is a autosomal recessive disease; is a spermatogenic failure
